Organism: Homo sapiens
Source: DSigDB
Evidence: ChEMBL activity

Targets (1):
- HSD17B10 (hydroxysteroid 17-beta dehydrogenase 10): Potency 39810.7 nM

Compound: FLUORANTHENE
